Set: CKA2
Organism: Saccharomyces cerevisiae
Source: YeastEnrichr library PPI Hubs BioGRID 2018
Set type: interaction partners of the named gene

Genes (144):
- ABF1 (DNA-binding protein ABF1)
- AKL1 (serine/threonine protein kinase AKL1)
- ARD1 (peptide alpha-N-acetyltransferase complex A subunit ARD1)
- ASF1 (nucleosome assembly factor ASF1)
- ASK10 (Ask10p)
- ATG9 (autophagy protein ATG9)
- BCK1 (mitogen-activated protein kinase kinase kinase BCK1)
- BDF1 (chromatin-binding protein BDF1)
- BEM2 (GTPase-activating protein BEM2)
- BFR1 (Bfr1p)
- CAB3 (phosphopantothenoylcysteine decarboxylase complex subunit CAB3)
- CBF2 (Cbf2p)
- CCR4 (CCR4-NOT core exoribonuclease subunit CCR4)
- CDC14 (phosphoprotein phosphatase CDC14)
- CDC34 (SCF E2 ubiquitin-protein ligase catalytic subunit CDC34)
- CDC37 (Hsp90 co-chaperone CDC37)
- CDC73 (Cdc73p)
- CHC1 (clathrin heavy chain)
- CHD1 (chromatin-remodeling ATPase CHD1)
- CIC1 (Cic1p)
- CKA1 (casein kinase 2 catalytic subunit CKA1)
- CKA2 (casein kinase 2 catalytic subunit CKA2)
- CKB1 (casein kinase 2 regulatory subunit CKB1)
- CKB2 (casein kinase 2 regulatory subunit CKB2)
- CMD1 (calmodulin)
- CRF1 (Crf1p)
- CRM1 (exportin CRM1)
- CSE4 (centromeric DNA-binding histone H3-like protein CSE4)
- CSM1 (Csm1p)
- CTI6 (Cti6p)
- CTR9 (Ctr9p)
- DAM1 (Dam1p)
- DHH1 (DExD/H-box ATP-dependent RNA helicase DHH1)
- DOM34 (ribosome dissociation factor DOM34)
- DSN1 (MIND complex subunit DSN1)
- ELF1 (Elf1p)
- ERB1 (ribosome biogenesis protein ERB1)
- ESF1 (pre-rRNA-processing protein ESF1)
- FIP1 (cleavage polyadenylation factor subunit FIP1)
- FKH1 (forkhead family transcription factor FKH1)
- FPR3 (peptidylprolyl isomerase FPR3)
- GAG1 (Gag1p)
- GCN5 (histone acetyltransferase GCN5)
- GIS2 (mRNA-binding translational activator GIS2)
- GLC7 (type 1 serine/threonine-protein phosphatase catalytic subunit GLC7)
- HHF1 (histone H4)
- HHF2 (histone H4)
- HHT1 (histone H3)
- HHT2 (histone H3)
- HOG1 (mitogen-activated protein kinase HOG1)
- HOT1 (Hot1p)
- HRK1 (putative serine/threonine protein kinase HRK1)
- HRR25 (serine/threonine protein kinase HRR25)
- HSF1 (stress-responsive transcription factor HSF1)
- HTA1 (histone H2A)
- HTA2 (histone H2A)
- HTB1 (histone H2B)
- HTB2 (histone H2B)
- IFH1 (Ifh1p)
- KIN2 (serine/threonine protein kinase KIN2)
- LIF1 (Lif1p)
- MAF1 (RNA polymerase III-inhibiting protein MAF1)
- MIF2 (Mif2p)
- MIH1 (putative tyrosine protein phosphatase MIH1)
- MIM1 (Mim1p)
- MKS1 (Mks1p)
- MMS22 (Mms22p)
- MPT5 (Mpt5p)
- MSN2 (stress-responsive transcriptional activator MSN2)
- MSN4 (stress-responsive transcriptional activator MSN4)
- NAB2 (mRNA-binding protein NAB2)
- NAP1 (histone chaperone NAP1)
- NET1 (Net1p)
- NOP7 (mRNA-binding ribosome synthesis protein NOP7)
- NRG1 (transcriptional regulator NRG1)
- OPI1 (transcriptional regulator OPI1)
- ORC1 (origin recognition complex subunit 1)
- PAF1 (Paf1p)
- PAH1 (phosphatidate phosphatase PAH1)
- PBY1 (putative tubulin tyrosine ligase)
- PHO4 (phosphate-sensing transcription factor PHO4)
- PKH1 (serine/threonine protein kinase PKH1)
- POB3 (FACT complex subunit POB3)
- PRP43 (DEAH-box ATP-dependent RNA helicase PRP43)
- PRT1 (translation initiation factor eIF3 core subunit b)
- PSH1 (ubiquitin-protein ligase PSH1)
- PSR2 (putative phosphatase)
- PUF6 (Puf6p)
- PXR1 (telomerase inhibitor)
- RCK2 (serine/threonine protein kinase RCK2)
- RHO3 (Rho family GTPase RHO3)
- RIO1 (protein kinase RIO1)
- RIO2 (protein kinase RIO2)
- RPA190 (DNA-directed RNA polymerase I core subunit RPA190)
- RPC82 (DNA-directed RNA polymerase III subunit C82)
- RPG1 (translation initiation factor eIF3 core subunit a)
- RPN11 (proteasome regulatory particle lid subunit RPN11)
- RPP2B (ribosomal protein P2 RPP2B)
- RRP1 (Rrp1p)
- RRP36 (rRNA-processing protein RRP36)
- RRS1 (ribosome biogenesis protein RRS1)
- RSM18 (mitochondrial 37S ribosomal protein bS18m RSM18)
- RTK1 (putative serine/threonine protein kinase RTK1)
- SAK1 (serine/threonine protein kinase SAK1)
- SAP185 (Sap185p)
- SBP1 (Sbp1p)
- SEC23 (GTPase-activating protein SEC23)
- SEC31 (Sec31p)
- SEC63 (protein-transporting protein SEC63)
- SEC7 (Arf family guanine nucleotide exchange factor SEC7)
- SFP1 (zinc-coordinating transcription factor SFP1)
- SIC1 (cyclin-dependent protein serine/threonine kinase inhibiting protein SIC1)
- SIN3 (transcriptional regulator SIN3)
- SIR2 (NAD-dependent histone deacetylase SIR2)
- SIS2 (phosphopantothenoylcysteine decarboxylase complex subunit SIS2)
- SLA2 (Sla2p)
- SPT15 (TATA-binding protein)
- SPT16 (chromatin-remodeling protein SPT16)
- SPT2 (Spt2p)
- SPT23 (Spt23p)
- SPT5 (transcription elongation factor SPT5)
- SPT6 (chromatin-remodeling histone chaperone SPT6)
- SPT7 (SAGA histone acetyltransferase complex subunit SPT7)
- SSA1 (Hsp70 family ATPase SSA1)
- SSB1 (Hsp70 family ATPase SSB1)
- SSB2 (Hsp70 family ATPase SSB2)
- SVF1 (Svf1p)
- SWE1 (tyrosine protein kinase SWE1)
- TAF13 (Taf13p)
- TAF5 (chromatin modification protein)
- TIF5 (translation initiation factor eIF5)
- TOF2 (Tof2p)
- TOM20 (TOM complex receptor protein TOM20)
- TOM22 (Tom22p)
- TOP2 (DNA topoisomerase 2)
- UBP10 (ubiquitin-specific protease UBP10)
- ULP2 (SUMO protease ULP2)
- UTP18 (Utp18p)
- UTP22 (rRNA-processing protein UTP22)
- UTP4 (small subunit rRNA maturation protein UTP4)
- VAM6 (Vam6p)
- VHS3 (phosphopantothenoylcysteine decarboxylase complex subunit VHS3)
- YCF1 (ATP-binding cassette glutathione S-conjugate transporter YCF1)
- YTA7 (chromatin segregase YTA7)
